Organism: Mus musculus
Source: miEAA, miRWalk GO mature

microRNAs (19):
mmu-miR-181a-5p, mmu-miR-497a-5p, mmu-miR-195a-5p, mmu-miR-34c-5p, mmu-miR-340-5p, mmu-miR-210-3p, mmu-miR-34a-5p, mmu-miR-449a-5p, mmu-miR-503-5p, mmu-miR-541-5p, mmu-miR-17-5p, mmu-miR-125b-5p, mmu-miR-149-5p, mmu-miR-30e-5p, mmu-miR-16-5p, mmu-miR-7b-5p, mmu-miR-29b-3p, mmu-miR-15a-5p, mmu-miR-181a-1-3p

microRNA set: GO0070059 intrinsic apoptotic signaling pathway in response to endoplasmic reticulum stress
